Organism: Homo sapiens
Source: Enrichr library GO Biological Process 2026
Set type: genes annotated to a Gene Ontology biological process
Resource: http://www.geneontology.org/

Genes (21):
REV3L, TERT, WRN, POLL, POLD4, POLD3, RRM1, SIRT1, POLK, POLD1, CDKN2D, WRNIP1, HROB, TYMS, RRM2B, REV1, RFC3, POLA1, POLH, POLD2, POLE

Gene list: DNA Biosynthetic Process (GO:0071897)
